Organism: Homo sapiens
Source: Enrichr library DisGeNET
Set type: genes associated with a disease
Resource: https://www.disgenet.org

Genes (574):
ABCB1, ABCB6, ABCG2, ABHD5, ABL2, ACKR3, ACSBG1, ADA, AHR, AICDA, AIM2, AKT1, ALDH1A1, ALK, APC, APCDD1, APP, ARAP3, ARHGAP24, ARHGEF7, ARID1A, ARNT, ASCC1, ASCC2, ATF3,
ATM, ATP7A, B2M, B3GAT1-DT, BACH2, BATF, BCL10, BCL11A, BCL2, BCL2A1, BCL2L1, BCL2L10, BCL3, BCL6, BCL7A, BCR, BDNF, BIRC3, BIRC5, BLNK, BMI1, BMP6, BORCS8-MEF2B, BRAF, BRCA1,
BRCA2, BRD2, BTG1, BTK, BYSL, C1QA, CALD1, CALM1, CALM2, CALM3, CAMK1, CAMKMT, CARD11, CASP3, CASP9, CAT, CCAR1, CCDC86, CCK, CCL13, CCL2, CCL22, CCL5, CCND1, CCND2,
CCND3, CCNE1, CCR1, CCR8, CD109, CD19, CD22, CD27, CD274, CD300A, CD36, CD38, CD40, CD40LG, CD44, CD58, CD59, CD70, CD74, CD79A, CD79B, CD81, CD83, CD86, CDC25C,
CDC42BPB, CDC7, CDH1, CDH11, CDK1, CDK2, CDK3, CDK4, CDKN1A, CDKN1B, CDKN1C, CDKN2A, CDKN2B, CDR3, CDS1, CEBPA, CES2, CFLAR, CHEK2, CIB1, CIB2, CIITA, CLEC4D, CLTC, CLU,
CMA1, CNRIP1, COL3A1, COMMD1, COPS5, CR2, CRBN, CREBBP, CSE1L, CSF1R, CUX1, CXCR4, CXCR5, CYBA, CYP17A1, CYP1A1, D2HGDH, DAP, DAPK1, DAXX, DCK, DCTN6, DDIT3, DEFB126, DLC1,
DNER, DPP4, DTX3L, DUSP4, E2F1, EAF2, EBI3, EIF4B, EIF4E, EIF4E3, EIF4EBP1, EIF4G3, EML4, EP300, EPHX1, ERCC2, ERCC5, ERN1, ETFA, ETS1, ETV5, ETV6, EXOC2, EZH2, EZR,
FABP7, FADD, FAS, FASN, FBXO11, FCGR2A, FCGR3A, FCGR3B, FH, FHIT, FKBP4, FLI1, FOXM1, FOXO1, FOXP1, FOXP3, GATA2, GBA1, GCLC, GCSAM, GLI1, GLIS2, GMCL1, GNA12, GNA13,
GORASP1, GOT2, GPX1, GSTA1, GSTM1, GSTP1, GSTT1, GTF2H4, H2AX, HDAC3, HDAC4, HDAC6, HDAC9, HGF, HIC1, HIF1A, HIP1R, HLA-B, HLA-C, HLA-DQB1, HLA-DRB1, HLA-G, HSP90AA1, HTC2, ID3,
IDO1, IFI27, IFNA1, IFNA13, IFNB1, IFNG, IGH, IGHA1, IGHM, IGHV3-69-1, IGHV3OR16-7, IGHV4-34, IKBKB, IKZF1, IL10, IL10RA, IL10RB, IL13, IL17C, IL17D, IL1A, IL1B, IL2, IL21, IL21R,
IL22, IL23A, IL27, IL4, IL4R, IL6, INPP5D, IRAG2, IRF1, IRF2, IRF4, IRF8, ITGAX, ITPR1, ITPR2, ITPR3, JAK1, JAK2, JAK3, KDR, KMT2A, KMT2B, KMT2D, KRIT1, KRT20,
LEF1, LEP, LEPR, LGALS1, LGALS13, LGALS16, LGALS3, LIG4, LMNA, LMNB1, LMO2, LOC102723407, LONP1, LPP, LTA, MALAT1, MALT1, MAP3K14, MAP4, MAP4K4, MAPK11, MASP2, MBP, MC1R, MCAT,
MCL1, MCTS1, MDM2, MDM4, MEF2B, MEG3, MET, MGMT, MIB1, MIR1234, MIR142, MIR144, MIR145, MIR146B, MIR150, MIR155, MIR155HG, MIR15A, MIR17HG, MIR205, MIR21, MIR210, MIR221, MIR223, MIR224,
MIR25, MIR29C, MIR30A, MIR31, MIR328, MIR33A, MIR34A, MIR497, MIR511, MIRLET7G, MIXL1, MKI67, MKNK1, MKNK2, MLH1, MLLT10, MME, MORC4, MRE11, MRPL28, MRPL58, MS4A1, MSH2, MSH3, MSN,
MST1R, MTA3, MTAP, MTDH, MTHFR, MTOR, MTR, MTRR, MTX1, MUC1, MUM1, MYC, MYD88, MYDGF, MZB1, NAT2, NBEAP1, NEDD8, NEK2, NFATC1, NFKB1, NFKB2, NGF, NKX2-1, NME1,
NOM1, NOS1, NOS2, NOTCH1, NOTCH2, NPM1, NPM3, NQO1, NR0B2, NR4A1, NR4A3, NRAS, NXT1, OAS3, OPN1LW, OPN1SW, P2RY1, P2RY12, PAG1, PARP9, PASD1, PAX5, PCBP4, PCNA, PDCD1LG2,
PDE4A, PDE4B, PDLIM7, PDPK1, PEDS1, PEDS1-UBE2V1, PER2, PHGDH, PIAS2, PICALM, PIK3CA, PIK3CB, PIK3CD, PIK3CG, PIM1, PIM2, PLAGL1, PLAT, PLCG2, PLG, PLK1, PMAIP1, PMEL, POLD1, POU2AF1,
POU2F2, PRDM1, PRDM11, PRDX3, PRDX4, PRKAA2, PRKAG3, PRND, PRRT2, PSIP1, PSMD9, PTEN, PTPN6, PTPRC, PTPRD, PTPRJ, PVT1, RANGAP1, RAPH1, RASSF1, RCOR1, RDX, REL, RELA, RFC1,
RFXANK, RGS1, RHOH, RIPK1, RIPK4, RNF34, ROR1, RPS6, RPS6KB1, RTEL1, S1PR2, SART3, SDC1, SEC31A, SELL, SERPINA9, SERPINB2, SET, SGK1, SH2D1A, SIAH1, SIK2, SKP2, SLC16A1, SLC19A1,
SLC22A16, SLC22A2, SLC35B2, SLC3A2, SLC7A4, SMAD1, SMAD5, SMARCA4, SMO, SMUG1, SMURF2, SND1, SOAT1, SOCS1, SOD2, SOD3, SPART, SPEN, SPIB, SPN, SPP1, SPRR1A, SSBP2, STAT1, STAT3,
STAT5A, STAT5B, STAT6, SUB1, SYK, SYT1, TAL1, TAP2, TBC1D9, TCL1A, TCL1B, TES, TET2, TFF3, TICAM2, TLE1, TLR4, TLX1, TMED7, TMED7-TICAM2, TNF, TNFAIP3, TNFRSF10B, TNFRSF13C, TNFRSF1B,
TNFRSF6B, TNFRSF8, TNFRSF9, TNFSF10, TNFSF13B, TNFSF14, TNIP1, TP53, TP53BP2, TP53COR1, TP63, TP73, TPT1, TPX2, TRAF3, TRAF5, TRAF6, TRBV20OR9-2, TSC1, TSPAN33, TWSG1, TXLNA, TXN, TXNIP, TYMS,
UBE2N, UBE2V1, UBR1, UCHL1, UCN, UGCG, UHMK1, VAV1, VEGFA, VIM, VSIG4, WDTC1, WG, WIF1, WNK1, WRN, XBP1, XRCC1, XRCC6, YY1, ZACN, ZBTB17, ZC3H12D, ZNRD2

Gene set: Diffuse Large B-Cell Lymphoma
